Organism: Homo sapiens
Source: PathWhiz, Enrichment Map gene sets

Genes (29):
- AKR1C3 (aldo-keto reductase family 1 member C3)
- ALOX12 (arachidonate 12-lipoxygenase, 12S type)
- ALOX12B (arachidonate 12-lipoxygenase, 12R type)
- ALOX15 (arachidonate 15-lipoxygenase)
- ALOX15B (arachidonate 15-lipoxygenase type B)
- ALOX5 (arachidonate 5-lipoxygenase)
- CBR1 (carbonyl reductase 1)
- CYP2B6 (cytochrome P450 family 2 subfamily B member 6)
- CYP2C8 (cytochrome P450 family 2 subfamily C member 8)
- CYP2E1 (cytochrome P450 family 2 subfamily E member 1)
- CYP2J2 (cytochrome P450 family 2 subfamily J member 2)
- CYP2U1 (cytochrome P450 family 2 subfamily U member 1)
- CYP4A11 (cytochrome P450 family 4 subfamily A member 11)
- CYP4F2 (cytochrome P450 family 4 subfamily F member 2)
- CYP4F3 (cytochrome P450 family 4 subfamily F member 3)
- CYP4F8 (cytochrome P450 family 4 subfamily F member 8)
- EPHX2 (epoxide hydrolase 2)
- GGT1 (gamma-glutamyltransferase 1)
- GPX1 (glutathione peroxidase 1)
- LTA4H (leukotriene A4 hydrolase)
- LTC4S (leukotriene C4 synthase)
- PLA2G4B (phospholipase A2 group IVB)
- PRXL2B (peroxiredoxin like 2B)
- PTGDS (prostaglandin D2 synthase)
- PTGES (prostaglandin E synthase)
- PTGIS (prostaglandin I2 synthase)
- PTGS1 (prostaglandin-endoperoxide synthase 1)
- PTGS2 (prostaglandin-endoperoxide synthase 2)
- TBXAS1 (thromboxane A synthase 1)

Pathway: Tiaprofenic Acid Action Pathway
Identifier: PW000682
